Organism: Homo sapiens
Source: KEA3, STRING library
Content: functional partners from STRING

Associated proteins (532):
A1BG-AS1, ABCD4, ABCF1, ACTA2, ACTB, ACTBL2, ADIPOR2, AEN, AJAP1, AKT1, AKT2, AKT3, ALOX12B, ALOX15B, ANAPC5, APRT, ARMCX6, ASAH2B, ASPSCR1, ATP2A2, ATP2A3, ATP5F1E, ATP6V0D1, AUP1, AURKA,
AURKB, AURKC, BBS10, BCL2L13, BIK, BLK, BLM, BOP1, BRCA1, C6orf58, CAB39, CABLES1, CAMK1, CAMK1D, CAMK1G, CAMK4, CATIP, CBFA2T3, CCNA1, CCNA2, CCNB1, CCNB3, CCNC, CCND1, CCND2,
CCND3, CCNF, CCNG2, CCNH, CCNJ, CCNK, CCNL1, CCNL2, CCNQ, CCNT1, CCNT2, CCNY, CCNYL1, CCT2, CCT3, CDC123, CDC14A, CDC14B, CDC20, CDC27, CDC37, CDC5L, CDC6, CDK1, CDK14,
CDK15, CDK16, CDK17, CDK18, CDK19, CDK2, CDK20, CDK3, CDK4, CDK5R2, CDK5RAP1, CDK6, CDK7, CDK8, CDK9, CDKL1, CDKL2, CDKN2A, CENPBD1P, CEP78, CHAF1A, CHEK2, CHFR, CHMP1A, CLK3,
CLNS1A, CLPTM1L, CMKLR2, CNOT3, CNPPD1, COL24A1, COL27A1, COLGALT2, COMMD5, COP1, COQ5, CPB2, CPNE7, CPXM1, CSK, CSNK1D, CSNK1E, CSNK2A2, CSPP1, CTNNB1, CTNS, CTSO, CUL4A, CXCL14, DAPK2,
DAPK3, DBNDD1, DDX17, DDX3X, DDX4, DDX46, DDX49, DDX5, DDX55, DDX6, DEF8, DET1, DLGAP5, DMAP1, DNAH2, DPEP1, DRC4, DYNC1LI1, DYRK1A, EDF1, EIF2B2, EIF3L, ELF2, ERGIC3, ESR1,
ETFB, ETS1, ETS2, EXOC2, EXOSC8, FAHD1, FAM53A, FANCA, FANCB, FANCC, FANCD2, FANCE, FANCF, FANCG, FANCI, FANCL, FANCM, FBXL12, FBXL4, FGFBP1, FKBP15, FKBP4, FMOD, FUBP1, FZD10,
FZD4, FZD9, FZR1, GALNS, GAPDH, GGA1, GGA2, GINS4, GNAI2, GPR108, GPR137, GPR146, GPRC5D, GPS1, GSDMC, GSK3B, GSTA1, GSTP1, GUCY2D, H1-0, HASPIN, HIBADH, HOXB13, HOXC12, HOXC13,
HSPA1A, HSPA1B, HSPA1L, HSPA8, HSPA9, HSPB9, IGFBP4, IRAK4, IRF4, JADE2, JAGN1, JRK, JRKL, KIF15, KIF18B, KIF1B, KRR1, KRT222, KRT24, KRT25, KRT26, KRT27, LEP, LIG1, LONRF2,
LRATD2, LRMDA, LYN, MAD2L1BP, MAP2K1, MAP2K2, MAP2K3, MAP2K5, MAP2K6, MAP2K7, MAP3K8, MAPK11, MAPK12, MAPK15, MAPK8, MAPK8IP3, MAPK9, MAPKAPK2, MAPKAPK3, MC1R, MCM5, MCM7, MED1, MED10, MED11,
MED12, MED12L, MED13, MED13L, MED14, MED15, MED16, MED17, MED18, MED19, MED20, MED21, MED22, MED24, MED26, MED27, MED28, MED29, MED30, MED31, MED4, MED6, MED7, MED8, MED9,
MGMT, MIB1, MICAL2, MKKS, MLH1, MNS1, MOS, MTAP, MTPN, MX2, MYC, MYH7B, MYLK4, NCAPH, NDUFA12, NEK2, NF1, NGFR, NIM1K, NIPSNAP2, NOC2L, NOTCH1, NRBP1, NSA2, NSF,
NSMCE1, NTHL1, NUBP1, NWD1, OCA2, OGFR, PAK1, PAK2, PAK3, PALM2AKAP2, PCNA, PDCD2, PDE1B, PDIK1L, PDPK1, PDPR, PHF5A, PHF6, PHKG1, PHKG2, PIDD1, PIM1, PIM2, PIM3, PIN1,
PIP4K2B, PKIB, PKMYT1, PKN2, PLA2G6, PLS1, PNCK, POLE3, POLR1A, POLR2B, POLR2I, POLR2J, PPARGC1B, PPIC, PPP1R36, PPP2CA, PPP2CB, PPP4R3B, PRDM7, PRELP, PRKAA1, PRKAA2, PRKACA, PRKACB, PRKACG,
PRKD2, PRKX, PRMT7, PRPF19, PRPF3, PRPF38B, PSKH1, PSKH2, PSMA3, PSMC3IP, PTGR1, PTP4A2, PTP4A3, QSOX2, QTRT1, RAB40C, RAB9B, RAD23A, RAD23B, RAD54B, RAD54L, RAF1, RALY, RANBP3, RASAL1,
RBBP6, RBBP8, RBM14, RBM5, RBP7, RDH8, REV1, RFC5, RGS3, RIOK1, RIOK2, RNASEH2A, RNF115, RNF152, RNPEPL1, RPL8, RPS6KB1, RPS6KB2, RPS6KC1, RSRP1, S100A16, SAP30BP, SARDH, SAXO6, SBNO2,
SEMG2, SERPINB10, SERPINE2, SGK1, SGK2, SGK3, SHMT1, SHMT2, SIAH1, SIAH2, SLC16A9, SLC24A5, SLC25A48, SLC45A2, SLC4A3, SLC6A17, SLC7A4, SLC7A6OS, SMARCA4, SMC2, SMC4, SNRNP35, SNRNP40, SNRNP70, SNRPA,
SNRPA1, SNRPB2, SNRPD2, SNRPE, SNRPF, SNRPG, SNW1, SNX14, SNX17, SNX5, SPATA2L, SPATA33, SPC24, SPC25, SPG7, SPIRE2, SPRTN, SPTSSA, SRC, SRRM1, SRSF1, SRSF11, SRSF3, SRSF4, SRSF5,
SRSF6, SRSF7, SRSF9, STARD7, STIP1, STK16, STK17A, STK17B, STK24, STK25, STK26, STK3, STK32A, STK32B, STK32C, STK38, STK4, SUPT4H1, SUPT5H, SYDE2, SYNPR, TBCD, TCF25, TCF7L1, TCP1,
TEN1-CDK3, TERT, THRAP3, TIGD2, TIMD4, TIPE2, TMA16, TMED4, TMEM184B, TMEM51, TMEM88, TMF1, TNF, TNK1, TNK2, TNS4, TOP3A, TP53, TP53RK, TRAFD1, TRIP13, TRPC4AP, TSC1, TSC2, TSEN15,
TSPAN3, TSSK1B, TSSK2, TSSK3, TSSK4, TSSK6, TTBK2, TUBA8, TYR, U2AF2, UBA3, UBL5, UGCG, ULK3, USB1, USP1, UTP23, UTP3, VEZT, VPS26B, VPS9D1, VSTM4, WAPL, WDR46, WNT5B,
WRN, WRNIP1, WT1, XPO1, ZNF276, ZNF638, ZNF649

Kinase: CDK10 (cyclin dependent kinase 10)
